Compound: N-(4-Sulfamoyl-phenyl)-isobutyramide
Species: Homo sapiens
Database: Probes & Drugs

Targets (6):
- CA1 (carbonic anhydrase 1): biochemical pActivity 4.63
- CA12 (carbonic anhydrase 12): biochemical pActivity 6.86
- CA2 (carbonic anhydrase 2): biochemical pActivity 6.59
- CA4 (carbonic anhydrase 4): biochemical pActivity 5.55
- CA5A (carbonic anhydrase 5A): biochemical pActivity 6.63
- CA9 (carbonic anhydrase 9): biochemical pActivity 6.86
